Relations of Homo sapiens DAZAP2 in curated interaction databases, through Pathway Commons

DAZAP2 interacts with AATF (IntAct/BioGRID/HPRD) [PMID 16189514]; ACOT7 (IntAct/BioGRID) [PMID 32296183]; AICDA (BioGRID) [PMID 23277564]; AOC1 (IntAct/BioGRID) [PMID 32296183]; ARID5A (IntAct/BioGRID) [PMID 25416956, 32296183]; ATXN1 (IntAct/BioGRID/HPRD) [PMID 16713569]; ATXN1L (BioGRID) [PMID 16713569]; BAG3 (IntAct/BioGRID/HPRD) [PMID 16189514, 25416956, 32296183]; BATF2 (IntAct/BioGRID/HPRD) [PMID 16189514, 19060904]; BHLHE40 (IntAct/BioGRID) [PMID 32296183]; C1orf94 (IntAct/BioGRID/HPRD) [PMID 16189514, 25416956, 32296183]; CALCOCO2 (IntAct/BioGRID/HPRD) [PMID 16189514, 25416956]; CAMK2A (IntAct/BioGRID) [PMID 32296183]; CAPN15 (IntAct/BioGRID) [PMID 32296183]; CCDC120 (IntAct/BioGRID/HPRD) [PMID 16189514]; CDK4 (IntAct/BioGRID) [PMID 21900206]; CELF5 (IntAct/BioGRID) [PMID 32296183]; CELF6 (IntAct) [PMID 32296183]; CEP70 (IntAct/BioGRID) [PMID 21900206]; CFAP36 (IntAct) [PMID 32296183]; CLASRP (IntAct/BioGRID) [PMID 25416956, 29892012]; CLCC1 (IntAct/BioGRID) [PMID 28514442, 33961781]; COL4A2 (IntAct/BioGRID) [PMID 21900206]; COL4A5 (IntAct/BioGRID) [PMID 21900206]; CTNNB1 (BioGRID) [PMID 19304756].
DAZAP2 interacts with CXCL12 (IntAct/BioGRID) [PMID 21988832]; DAB1 (IntAct/BioGRID) [PMID 25416956]; DAZ1 (IntAct/BioGRID/HPRD) [PMID 10857750]; DAZL (IntAct/BioGRID/HPRD) [PMID 10857750]; DCUN1D1 (IntAct/BioGRID/HPRD) [PMID 16189514, 25416956, 32296183]; DESI1 (IntAct/BioGRID) [PMID 32296183]; DTX2 (IntAct/BioGRID) [PMID 32296183]; ELAVL1 (BioGRID) [PMID 19322201]; EPN1 (IntAct/BioGRID) [PMID 25416956, 32296183]; EPN2 (IntAct/BioGRID) [PMID 32296183]; EPN3 (IntAct/BioGRID) [PMID 32296183]; ESRP1 (IntAct/BioGRID) [PMID 32296183]; EXD3 (IntAct/BioGRID/HPRD) [PMID 16189514, 19060904]; FAM168A (IntAct/BioGRID) [PMID 25416956, 32296183]; FAM83A (IntAct/BioGRID) [PMID 32296183]; FBN3 (IntAct/BioGRID) [PMID 21900206]; FOXD4L1 (IntAct) [PMID 32296183]; FOXH1 (IntAct/BioGRID) [PMID 32296183]; GDE1 (IntAct/BioGRID) [PMID 28514442]; GGA3 (IntAct/BioGRID) [PMID 32296183]; GPS2 (IntAct/BioGRID) [PMID 32296183]; GPSM1 (IntAct/BioGRID/HPRD) [PMID 16189514]; HEMK1 (IntAct) [PMID 32296183]; HEY1 (IntAct/BioGRID) [PMID 32296183]; HGS (IntAct/BioGRID/HPRD) [PMID 16189514, 25416956, 32296183].
DAZAP2 interacts with HIP1 (IntAct/BioGRID) [PMID 25416956, 31515488]; HIPK2 (BioGRID) [PMID 33591310]; HPS5 (HPRD) [PMID 16189514]; HSFY1 (IntAct) [PMID 32296183]; HSFY2 (IntAct) [PMID 32296183]; HTT (IntAct) [PMID 32814053]; IL17RB (IntAct/BioGRID) [PMID 22070932]; INCA1 (IntAct/BioGRID) [PMID 21750715]; ISX (IntAct) [PMID 32296183]; KLHL42 (IntAct/BioGRID) [PMID 32296183]; KRTAP15-1 (IntAct) [PMID 32296183]; KRTAP19-1 (IntAct/BioGRID) [PMID 32296183]; KRTAP19-3 (IntAct/BioGRID) [PMID 32296183]; KRTAP19-5 (IntAct/BioGRID) [PMID 25416956, 32296183]; KRTAP19-7 (IntAct/BioGRID) [PMID 32296183]; KRTAP26-1 (IntAct/BioGRID) [PMID 32296183]; KRTAP6-1 (IntAct/BioGRID) [PMID 32296183]; KRTAP6-2 (IntAct/BioGRID) [PMID 32296183]; KRTAP8-1 (IntAct/BioGRID) [PMID 25416956, 32296183]; LASP1 (IntAct/BioGRID) [PMID 19060904, 32296183]; LEF1 (BioGRID) [PMID 19304756]; LGALS9 (IntAct/BioGRID) [PMID 32296183]; LITAF (IntAct/BioGRID) [PMID 32296183]; LMO2 (IntAct/BioGRID/HPRD) [PMID 16189514]; MAGED1 (IntAct/BioGRID) [PMID 21516116, 32296183].
DAZAP2 interacts with MAP3K7 (BioGRID) [PMID 18762249]; MAPK1IP1L (IntAct/BioGRID) [PMID 30886144, 32296183]; MED31 (IntAct/BioGRID) [PMID 21900206]; MINDY1 (IntAct/BioGRID) [PMID 32296183]; MINDY3 (IntAct/BioGRID) [PMID 32296183]; MTURN (IntAct/BioGRID) [PMID 32296183]; MYC (IntAct) [PMID 27107014]; MYEOV (IntAct/BioGRID) [PMID 32296183]; MYOZ3 (IntAct/BioGRID) [PMID 32296183]; NAF1 (IntAct) [PMID 32296183]; NDUFA5 (IntAct/BioGRID/HPRD) [PMID 16189514]; NEDD4 (HPRD) [PMID 11342538]; NEDD4L (IntAct/BioGRID) [PMID 25416956, 32296183]; NLRP12 (IntAct) [PMID 32226298]; NOC4L (IntAct/BioGRID/HPRD) [PMID 16189514]; NOTCH1 (IntAct/BioGRID) [PMID 27229929]; NTAQ1 (IntAct) [PMID 30886144]; OPTN (IntAct/BioGRID) [PMID 25416956, 32296183]; OTUB2 (IntAct/BioGRID) [PMID 32296183]; OTUD7B (IntAct/BioGRID) [PMID 32296183]; OTULIN (IntAct/BioGRID) [PMID 25416956, 32296183]; PATZ1 (IntAct/BioGRID) [PMID 32296183]; PDE2A (BioGRID) [PMID 33087821]; PDIK1L (IntAct/BioGRID) [PMID 32296183]; PEF1 (IntAct/BioGRID) [PMID 16189514, 19060904, 32296183].
DAZAP2 interacts with PITX2 (IntAct/BioGRID) [PMID 32296183]; PLEKHB2 (IntAct/BioGRID) [PMID 25416956, 32296183]; PLEKHF2 (IntAct/BioGRID) [PMID 32296183]; PLSCR1 (IntAct/BioGRID/HPRD) [PMID 16189514, 25416956]; PLSCR4 (IntAct/BioGRID) [PMID 32296183]; POGZ (IntAct/BioGRID) [PMID 25416956, 32296183]; POLI (IntAct/BioGRID/HPRD) [PMID 16189514, 19060904]; PROP1 (IntAct/BioGRID) [PMID 32296183]; PRR13 (IntAct/BioGRID) [PMID 32296183]; PRR20A (BioGRID) [PMID 25416956, 32296183]; PRR20B (BioGRID) [PMID 25416956, 32296183]; PRR20C (IntAct/BioGRID) [PMID 25416956, 32296183]; PRR20D (IntAct/BioGRID) [PMID 25416956, 32296183]; PRR20E (BioGRID) [PMID 25416956, 32296183]; PRR34 (IntAct/BioGRID) [PMID 32296183]; RABGEF1 (IntAct/BioGRID) [PMID 25416956, 32296183]; RAD18 (IntAct/BioGRID) [PMID 32296183]; RAD23A (IntAct/BioGRID) [PMID 32296183]; RAMAC (IntAct/BioGRID) [PMID 32296183]; RBFOX1 (IntAct/BioGRID) [PMID 24722188, 32296183]; RBFOX2 (IntAct/BioGRID/HPRD) [PMID 16189514, 25416956, 26186194, 28514442, 32296183, 33961781]; RBM11 (IntAct/BioGRID) [PMID 21516116, 35914814]; RBM24 (IntAct/BioGRID) [PMID 32296183]; RBM43 (IntAct/BioGRID) [PMID 32296183]; RBPMS (IntAct/BioGRID/HPRD) [PMID 16189514, 25416956, 27107012, 32296183].
DAZAP2 interacts with REEP1 (BioGRID) [PMID 33961781]; REEP5 (BioGRID) [PMID 33961781]; RETREG3 (IntAct/BioGRID) [PMID 28514442]; RHOXF2 (IntAct/BioGRID/HPRD) [PMID 16189514, 19060904, 25416956, 32296183]; RNF115 (IntAct/BioGRID) [PMID 21516116, 25416956, 31515488]; RNF208 (IntAct/BioGRID) [PMID 16189514, 25416956, 32296183]; RNF44 (IntAct/BioGRID) [PMID 32296183]; ROR2 (IntAct/BioGRID) [PMID 18762249, 25416956, 32296183]; RPS27A (IntAct/BioGRID/HPRD) [PMID 16189514, 21900206, 25416956, 32296183]; RUNX1 (IntAct) [PMID 35914814]; SEPTIN2 (IntAct/BioGRID/HPRD) [PMID 16189514]; SIAH1 (BioGRID) [PMID 33591310]; SMAP2 (IntAct/BioGRID) [PMID 21516116, 25416956, 32296183]; SMURF2 (IntAct/BioGRID/HPRD) [PMID 15231748, 22070932]; SNRPC (IntAct/BioGRID) [PMID 32296183]; SOX10 (IntAct/BioGRID) [PMID 32296183]; SOX6 (HPRD) [PMID 14530442]; SPMIP9 (IntAct/BioGRID) [PMID 25416956, 31515488, 32296183]; SQSTM1 (IntAct/BioGRID) [PMID 21900206, 32296183]; STAM2 (IntAct/BioGRID/HPRD) [PMID 16189514, 25416956, 32296183]; STAT6 (IntAct/BioGRID) [PMID 20211142]; TAX1BP1 (IntAct/BioGRID) [PMID 25416956, 32296183]; TBX6 (IntAct/BioGRID) [PMID 32296183]; TCF7 (BioGRID) [PMID 19304756]; TCF7L1 (BioGRID) [PMID 19304756].
DAZAP2 interacts with TCF7L2 (BioGRID) [PMID 19304756]; TENT5B (IntAct/BioGRID) [PMID 19060904, 32296183]; TENT5C (IntAct/BioGRID/HPRD) [PMID 16189514]; TFG (IntAct/BioGRID) [PMID 32296183]; TIAL1 (IntAct/BioGRID) [PMID 32296183]; TLE1 (IntAct/BioGRID/HPRD) [PMID 16169070, 20211142, 21900206]; TLE5 (IntAct/BioGRID) [PMID 32296183]; TNIP1 (IntAct/BioGRID) [PMID 32296183]; TNIP3 (IntAct/BioGRID) [PMID 25416956, 32296183]; TOLLIP (IntAct/BioGRID/HPRD) [PMID 16189514, 19060904, 25416956, 32296183]; TOM1 (IntAct/BioGRID) [PMID 32296183]; TP53 (BioGRID) [PMID 33591310]; TRIM25 (BioGRID) [PMID 29117863]; UBA52 (IntAct/BioGRID/HPRD) [PMID 16189514, 21900206, 32296183]; UBAC1 (IntAct/BioGRID/HPRD) [PMID 16189514, 25416956, 32296183]; UBAP2 (IntAct/BioGRID) [PMID 32296183]; UBASH3A (IntAct/BioGRID) [PMID 21516116, 25416956, 32296183]; UBASH3B (IntAct/BioGRID) [PMID 25416956, 32296183]; UBB (IntAct/BioGRID/HPRD) [PMID 16189514, 21516116, 21900206, 25416956, 32296183]; UBC (IntAct/BioGRID/HPRD) [PMID 16189514, 21900206, 25416956, 32296183]; UBE2D4 (IntAct/BioGRID) [PMID 25416956]; UBE2E2 (IntAct/BioGRID) [PMID 25416956]; UBE2E3 (IntAct/BioGRID) [PMID 32296183]; UBE2R2 (IntAct) [PMID 27107014]; UBE2V1 (IntAct/BioGRID) [PMID 32296183].
DAZAP2 interacts with UBE3A (IntAct/BioGRID) [PMID 29426014]; UBQLN1 (IntAct/BioGRID) [PMID 32296183]; UBQLN2 (IntAct/BioGRID) [PMID 32296183]; UBQLN4 (IntAct/BioGRID/HPRD) [PMID 16713569]; UBXN6 (IntAct/BioGRID) [PMID 32296183]; UBXN7 (IntAct/BioGRID) [PMID 32296183]; USP13 (IntAct/BioGRID) [PMID 32296183]; USP5 (IntAct/BioGRID) [PMID 25416956]; VENTX (IntAct/BioGRID) [PMID 32296183]; VEZF1 (IntAct/BioGRID) [PMID 32296183]; VHLL (IntAct/BioGRID) [PMID 25416956, 32296183]; VPS37C (IntAct/BioGRID) [PMID 25416956, 32296183]; WDR73 (IntAct/BioGRID) [PMID 21900206]; WWOX (IntAct/BioGRID) [PMID 32296183]; WWP1 (IntAct/BioGRID/HPRD) [PMID 16189514]; YOD1 (IntAct/BioGRID) [PMID 32296183]; ZBTB32 (IntAct/BioGRID) [PMID 32296183]; ZC3H10 (IntAct/BioGRID) [PMID 19060904, 32296183]; ZFAND2A (IntAct/BioGRID) [PMID 32296183]; ZFAND2B (IntAct/BioGRID) [PMID 16189514, 19060904, 25416956, 31515488, 32296183]; ZFYVE9 (IntAct/BioGRID/HPRD) [PMID 15231748]; ZNF34 (BioGRID) [PMID 25416956]; ZNF581 (IntAct/BioGRID/HPRD) [PMID 16189514].